chr10 11962863 11963244
Sus scrofa, miEAA, miRBase Cluster precursor

microRNAs (2):
ssc-mir-194b, ssc-mir-215
